Organism: Homo sapiens
Source: ChEA3, ARCHS4 co-expression library
Content: the 300 genes whose expression follows the factor's most closely across public RNA-seq samples

Co-expressed genes (299):
NPY6RP CHRM2 POPDC1 TBX20 MYOZ2 POPDC2 PLN MYOCD NEBL ALPK2 TNNT2 NPPA MYH6 MYBPC3 FHOD3 TECRL SCN5A SYNPO2L FILIP1 SMYD1 HSPB7 MYL7 MYL4 HCN4 PALM2AKAP2
CASQ2 RYR2 LDB3 CTNNA3 NEXN PPP1R12B GJA3 NID2 LAMA2 PTPN21 SORBS2 SLC8A1 TNNI3 MYLK MYL9 SLC27A6 RBM24 MRGPRF AACSP1 ATP2B4 LRRC10 DKK3 UNC45B MLIP MYOM1
FHL2 SPHKAP KIF26B FOXF1 EFEMP2 TWIST2 CD248 PKP2 FABP3 LTBP1 DDR2 TNFRSF11B CACNA1C CSRP3 HRC PARVA LSM6P2 TNNI3K PALLD MYZAP NKX2-5 KANK2 LGALS1 OR13C3 MXRA8
ADGRA2 FBXL7 MYL3 CORIN FBN2 COL6A3 GSX1 LAMB2 EMC10 UACA PDLIM5 DLC1 FBLN5 MYLK3 FRMD6 CAVIN1 CALU VEGFC TPM1 TBX3 FSTL1 PRRX1 ACTN2 GATA4 ADPRHL1
MXRA7 DSEL NXF4 ADAM33 GAS6 GREM1 ANKRD1 EXT1 DGKI NPPB SAMD4A PDGFRB TWSG1 EHD2 KIF13A GPX8 HEG1 FGF5 CDH11 CLMP LAMC1 PSG5 RECK VASN LMO7
ADAMTS1 PCOLCE MSRB3 CAV1 CKAP4 FAM114A1 BTF3L4P4 COL6A2 TNNC1 TCF21 PPARGC1A MYH7 CEMIP PODN OSR2 COL1A1 FOXL1 NEK7 PXDN SH3PXD2A WNT5A XIRP1 MRAS OR10AE1P JCAD
COL6A1 KDELR3 LPAR1 CREB3L1 PDE5A PAMR1 TEAD1 SMPX MASP1 COL12A1 TRAM2 SLIT3 TPRG1 TSPAN9 FBLN2 ATP2A2 COL1A2 LAMA4 TGFB1I1 SEPTIN11 ANTXR1 PCDH18 TMTC1 BDKRB2 PGM5
ADCY5 MAP4 CALD1 FBN1 MEF2A HSPB3 CCDC141 SLC25A4 RAI14 MRC2 LRRC17 GALNT5 CKMT2 TIMP2 CLIC4 MMP2 FLNC KPNA7 NLRP13 MFGE8 RBM20 TRHDE LOX WNT5B LOXL1
WNT2 FKBP9 IGFBP5 FLT3LG MKX ACCSL GLT8D2 LARP6 CRIM1 NLRP4 SEMA5A OXTR SLC4A3 DMD THY1 IGFBP6 WEE2 BMPR2 EMILIN1 TUBB8B COL16A1 NLRP9 GAB1 PEAK1 TUBB7P
ARSJ CYBRD1 LIMA1 CAVIN3 TUBB8P7 OR4F2P RNF150 ZCCHC24 TJP1 GDF9 SH2D4A ZNF840P SCARF2 PLEKHA7 DPF3 USP53 RBPMS PRRX2 ACTL8 MYOM2 JPH2 PRSS44P NMRK2 SRGAP1 SH3BGR
STYXL2 GPR176 TAGLN SERPINH1 TPM2 CFAP58 FBLN1 SLC12A4 LIMS2 ZNF469 TNS1 EBLN1 TRNP1 EPAS1 SH3D19 ITGB1 BCL2L10 MFAP4 SVIL ZAR1L LOXL2 TUBBP5 SBK2 ITGB1P1 THBS1
FERMT2 TRIM77 KRTAP24-1 DCN SYDE1 ITGB1BP2 CTHRC1 ZP4 TIMP1 ADCY6 SGCB HSPB6 ANGPTL2 NID1 LTBP2 LAMB1 OOEP BOD1 SGCD PRSS42P FZD1 CCND1 CCDC80 MYO1C

Transcription factor: TBX5 (T-box transcription factor 5)
